Organism: Mus musculus
Source: miEAA, GO Annotations indirect mature

microRNAs (6):
- mmu-miR-5110
- mmu-miR-540-5p
- mmu-miR-362-5p
- mmu-miR-3473c
- mmu-miR-764-3p
- mmu-miR-5124a

microRNA set: sulfate transport (GO:0008272)
